Organism: Homo sapiens
Source: Gene Ontology annotations
Aspect: molecular function
Evidence codes: TAS traceable author statement

Genes annotated directly (2):
- SLC5A2 (solute carrier family 5 member 2): enables, TAS PMID:8244402
- SLC5A9 (solute carrier family 5 member 9): enables, TAS

GO term: low-affinity D-glucose:sodium symporter activity
Enables the transfer of a solute or solutes from one side of a membrane to the other according to the reaction: D-glucose(out) + Na+(out) = D-glucose(in) + Na+(in). In low-affinity transport the transporter is able to bind the solute only if it is present at very high concentrations.
Identifier: GO:0005362
Synonyms: low-affinity glucose:sodium symporter activity
Parent terms: is a D-glucose:sodium symporter activity
